herbal
Homo sapiens, Harmonizome dataset GeneRIF Biological Term Annotations

Set type: biological term
Association: gene-biological term associations from literature-supported statements describing functions of genes
Measurement: association by literature curation

Genes (13):
- ABCC1 (ATP binding cassette subfamily C member 1 (ABCC1 blood group))
- APP (amyloid beta precursor protein)
- IL1B (interleukin 1 beta)
- KDR (kinase insert domain receptor)
- MAPK1 (mitogen-activated protein kinase 1)
- MAPK3 (mitogen-activated protein kinase 3)
- PPARG (peroxisome proliferator activated receptor gamma)
- PRNP (prion protein (Kanno blood group))
- PTGS2 (prostaglandin-endoperoxide synthase 2)
- SNCA (synuclein alpha)
- TNF (tumor necrosis factor)
- TTR (transthyretin)
- VEGFA (vascular endothelial growth factor A)
